microRNA set: Arid1a
Species: Mus musculus
Database: miEAA, TransmiR Transcription factors precursor

microRNAs (1):
- mmu-mir-6236
